# esophagus smooth muscle contraction

Organism: Xenopus laevis
Source: Gene Ontology annotations
Aspect: biological process
Evidence codes: IEA electronic annotation

A process in which force is generated within smooth muscle tissue, resulting in a change in muscle geometry. This process occurs in the esophagus. Force generation involves a chemo-mechanical energy conversion step that is carried out by the actin/myosin complex activity, which generates force through ATP hydrolysis. The esophagus is the muscular membranous segment between the pharynx and the stomach in the upper gastrointestinal tract.

Genes annotated directly: acts upstream of or within, IEA (4):
- sulf1.L (sulfatase 1 L homeolog)
- sulf1.S (sulfatase 1 S homeolog)
- sulf2.L (sulfatase 2 L homeolog)
- sulf2.S (sulfatase 2 S homeolog)

Identifier: GO:0014846
Parent terms: is a gastro-intestinal system smooth muscle contraction
